tuft cell, main bronchus
Homo sapiens, Human Reference Atlas ASCT+B tables

Located in: epithelium of main bronchus
Organ: main bronchus

Gene markers (9):
ASCL2, CDH1, DCLK1, ELF3, EPCAM, FXYD3, POU2F3, TRPM5, TSPAN1

Protein markers (4):
TRPM5 CDH1 DCLK1 POU2F3
